hypogonadotropic hypogonadism 21 with or without anosmia
Danio rerio, Alliance of Genome Resources disease annotations

A hypogonadotropic hypogonadism that has material basis in heterozygous mutation in the FLRT3 gene on 20p11, sometimes in association with mutations in other genes.

Identifier: DOID:0090093
Synonyms: HH21
Parent terms: is a autosomal dominant disease; is a hypogonadotropic hypogonadism; is a Olfaction Disorders
Evidence codes: IEA electronic annotation

Associated genes (1):
- flrt3 (fibronectin leucine rich transmembrane 3): implicated via orthology, IEA based on FLRT3 (Hsa)
